Gene set: PMC5347768-oncotarget-07-83270-s002.docx-0-ABL1 ABL1
Species: Homo sapiens
Database: Enrichr library Rummagene kinases
Study: PMC5347768
Set type: gene sets mined from supplementary tables of open-access papers
Resource: https://rummagene.com/

Genes (39):
- ACVR2A (activin A receptor type 2A)
- BCL9 (BCL9 transcription coactivator)
- AKAP9 (A-kinase anchoring protein 9)
- BIRC3 (baculoviral IAP repeat containing 3)
- BCL6 (BCL6 transcription repressor)
- ABL2 (ABL proto-oncogene 2, non-receptor tyrosine kinase)
- BAP1 (BRCA1 associated deubiquitinase 1)
- APC (APC regulator of Wnt signaling pathway)
- BCL2L1 (BCL2 like 1)
- AMER1 (APC membrane recruitment protein 1)
- ARID1A (AT-rich interaction domain 1A)
- ATRX (ATRX chromatin remodeler)
- AKT2 (AKT serine/threonine kinase 2)
- BCL11A (BCL11 transcription factor A)
- BCL10 (BCL10 immune signaling adaptor)
- ARID2 (AT-rich interaction domain 2)
- ATR (ATR checkpoint kinase)
- BIRC2 (baculoviral IAP repeat containing 2)
- BCR (BCR activator of RhoGEF and GTPase)
- AURKC (aurora kinase C)
- ATF1 (activating transcription factor 1)
- ATM (ATM serine/threonine kinase)
- BCL2 (BCL2 apoptosis regulator)
- BCL11B (BCL11 transcription factor B)
- AXL (AXL receptor tyrosine kinase)
- AURKB (aurora kinase B)
- ASXL1 (ASXL transcriptional regulator 1)
- AFF1 (ALF transcription elongation factor 1)
- ALK (ALK receptor tyrosine kinase)
- BCL2L2 (BCL2 like 2)
- AKT1 (AKT serine/threonine kinase 1)
- AKT3 (AKT serine/threonine kinase 3)
- AFF3 (ALF transcription elongation factor 3)
- BCL3 (BCL3 transcription coactivator)
- AURKA (aurora kinase A)
- ADGRB3 (adhesion G protein-coupled receptor B3)
- ADAMTS20 (ADAM metallopeptidase with thrombospondin type 1 motif 20)
- AR (androgen receptor)
- ARNT (aryl hydrocarbon receptor nuclear translocator)
